# Pancreas (part 2 of 2)

Organism: Homo sapiens
Source: Harmonizome dataset Roadmap Epigenomics Cell and Tissue Gene Expression Profiles
Set type: cell type or tissue
Association: gene-cell type or tissue associations by differential expression of gene across cell types and tissues
Measurement: gene expression by RNA-seq

A large lobulated gland of vertebrates that secretes digestive enzymes and the hormones insulin and glucagon. (BRENDA Tissue and Enzyme Source Ontology, BTO_0000988)

Low expression, continued:
RAN, DPY19L1, NUDT21, BLOC1S4, FCF1, ESCO2, ATE1, ZNF624, SRFBP1, CCSER2, LSM11, LEPROTL1, SLC9A6, THAP1, ACSL3, C3orf38, RBM7, ZNF585A, ENOX2, EXOC5, USP10, PSMD7, MND1, RNF141, RLIM,
ATAD2, SLC2A3, WDHD1, CNIH1, METTL4, XRCC5, SAE1, TPX2, TADA1, TMEM116, RABL3, GTF3C4, ZNF134, FAM216A, LRRC8C, TAF1B, SEPTIN6, LMBRD2, ARL5A, EIF4A3, NFATC3, PSMA7, PALS1, NUBPL, TRUB1,
LRRC58, UBE2K, MED6, TMEM38B, PDE12, ZNF106, GSPT1, TP53RK, ATP5F1B, ZFP91, ACTR3, XRCC6, SCO1, SLC4A7, BUB3, CSNK1G3, PIAS1, UBQLN1, RBMXL1, NCOA4, PABPC3, ATP11C, CDC20, PSMD1, AIRIM,
ATF6, SF3A3, COPS4, XKR9, ANLN, FSD1, PEX3, ALAS1, SPDYA, KCNE5, CACUL1, RIMOC1, PGAM1, SENP8, UTP25, WDCP, ORC5, RNF139, RP2, HAUS2, NIPA2, PPP2R5E, PDSS2, ARL6IP6, KAT7,
RNGTT, LRIF1, LUZP1, SLC71A1, IARS2, MAD2L1, BBS7, FAAP24, CSE1L, PATL1, PHAX, DEPDC1, RAD51C, SMU1, SEC23A, AP4E1, GTPBP8, CSNK2A1, CHML, GAN, NDUFA12, GSTCD, CNOT7, ARPP19, COMMD2,
ZNF699, ZBTB33, HINT1, KRAS, CUL2, E2F3, LEPR, C1QBP, POFUT4, CIP2A, CCT2, CEP97, BMP2K, CIPC, SPDL1, MBTPS2, OSGIN2, SNX13, MUL1, H2AZ1, AUNIP, CDCA5, TMBIM6, ALDOC, RNMT,
DDIAS, UTS2B, SLC25A3, NEK1, TM2D1, BUB1, KIAA1586, SNRNP40, EPC2, AASDH, PPP3R1, SGTB, INTS12, ACOT7, TCP1, PSMA2, KPNA3, MOCS3, XRCC2, ZFP1, EIF2AK2, TRAF6, PDSS1, SNX30, C5orf24,
CSGALNACT2, COPS8, PRPS1, RAB14, SMIM13, CDKN3, DMC1, MAPK1, SUPT4H1, H2BC26, NUP155, VMA21, CENPF, POLR2C, PSME3, POLR2D, WASHC5, RUVBL1, TNPO1, ANAPC10, COPS3, ZBTB41, TRIM37, GFM1, KLHL28,
GMFB, KBTBD4, AKIRIN1, KATNA1, H4C8, MAP2K1, FAM168B, KIF20A, CFAP206, ORAI1, FEN1, OGFOD1, PSMD8, POT1, PITPNB, ZHX1-C8orf76, CENPE, PAIP1, ZNF230, HMMR, RFC3, AKAP5, HAPSTR1, HAT1, H4C9,
ZNF148, G3BP1, AP3M1, MTDH, MED1, ERCC6L2, HSPA1L, NSL1, PPP1R8, VPS37A, SLC25A40, CHCHD3, UQCRC2, CCNI, STRAP, CREB1, GNPTAB, LANCL3, TCF12, PEX13, GNPDA2, RAP2A, RNF19B, HNRNPR, SLC35A5,
AGPAT5, USP1, MEX3C, USP14, OSBPL8, CPSF3, PIGF, RAD18, UBL7, PDS5B, CCDC18, IL1RAP, PEX12, SNRPE, GPALPP1, DEGS1, PSMA5, GINS4, CUL1, RNF2, SPTY2D1, TSN, SP3, BLM, MCMBP,
TMED5, MIEF1, NRBF2, KLF12, KIF11, RABIF, IMMT, SLC12A6, ACER3, TIMM8A, CDC25C, ISG20L2, OSGEPL1, SOCS4, KCNRG, CDC5L, ATP11B, RAB11FIP2, HMCES, PPP2R3C, GNB1, L3MBTL3, THAP2, ITFG1, GSKIP,
ATP6V1E1, FASTKD5, C18orf54, CCT4, CDCA2, RCN2, HS2ST1, TNPO3, SNRPEP2, MED21, NCK1, ECD, TMEM106B, ELOVL5, TTC5, BAG5, TRAFD1, KATNAL1, CCDC127, GAPDH, EIF4E, ABHD13, RTCB, LINC01560, GLUD2,
CSTF2, ATF1, HACD2, KIF4A, STARD7, CENPK, FAM217B, BBS12, RUMY3, CHUK, YME1L1, CCDC51, THOC3, USP28, ORC6, HASPIN, FER, UTP14C, FOXP3, KDM4D, LRP8, KIF2C, EFL1, WDR1, CTDSPL2,
SUV39H2, FRS2, IPO11, PARG, USP39, PLEKHB2, NT5C1B-RDH14, KLHL7, MCHR1, NAA50, TTI2, GUF1, SENP1, ILF2, GDAP2, AP2M1, NRIP3, UBXN2A, ZNF583, ZNF284, SLC39A6, KIF18A, STAU2, CBLL1, CENPA,
RAD51, EEF1G, SERTAD2, ZXDB, SLC25A52, ANKRD27, TMED7-TICAM2, CDC42, ZBTB34, CAP1, PCMT1, FAM131B, PSMD2, SLC30A1, SNX6, RB1, C8orf33, SAMM50, LZIC, GPN1, MAPK6, ZNF570, MAT2B, NUDT1, TERF1,
ATP5F1A, RAB23, NDE1, AURKA, PPIH, PPTC7, GPD2, H3C6, TAF2, PHF6, TBC1D31, ATP1B3, GSPT2, MCM2, CEP128, RBM8A, ATP6AP2, SC5D, RGS9BP, MIMS1, CENPH, HMGCR, RBM27, CEP41, EIF5AL1,
TICAM2, PDK1, MSH2, G2E3, ZSCAN12, KLHL8, STX6, C5orf34, TNFSF9, NAA30, DCAF17, PNPLA3, CEP76, DHX9, DNAJC13, ASXL2, PAFAH1B1, ACBD7, NOL11, ZNF227, ZNF329, UBXN2B, DNAJC8, CHRM4, FBXO28,
CHST2, CAB39, DCTN5, CDC27, PUS7L, EMC8, NUP58, STARD4, CLTC, CCDC138, EIF3H, ECT2, NEMP1, UBFD1, STK4, DCK, CYRIB, ZNF773, LRCH1, MIGA1, M6PR, HNRNPLL, SLC2A1, TUBA1B, FAABTP,
PITPNA, TRIP12, PIK3CA, CKS1B, TIMM21, SOS1, NEMP2, SNRNP27, RAB7A, SPRTN, TMX1, KPNA2, TBC1D5, WNK1, MYH15, PSMD11, ATP6V1B2, DIPK1A, MDH2, RAD21-AS1, SHCBP1, XKRX, POLA1, PRKD3, CIT,
LIN9, ACAP2, CUL3, SIKE1, ALG10B, TSNAX, ZNF626, VN1R1, PMS2, ZNF420, MCM10, FEZ2, PIAS2, VPS26C, MIS18BP1, RAD23B, SFXN1, FASTKD2, USP6NL, AFG1L, ADGRB2, HMGXB4, TFRC, E2F8, CHTF8,
EIF5A2, WDR44, ISCA2, ATAD1, SNX16, GINS3, TMEM182, FBXW11, GID8, LRPPRC, HSPA13, PKM, SASS6, DPP8, GTSE1, CENPP, SUPT16H, TRIM16, PRKAR2A, LIPA, CASP3, AGFG1, ZNF597, CCNJL, HCCS,
HMG20A, CENPU, DPF2, ARHGAP19, PLEKHA3, PHF20L1, DHFR, RCOR1, EXO1, TAF5L, SPIN4, OSER1, DLGAP5, TOP2A, VPS33A, ASCC1, ZNF174, CLOCK, ARSB, RAD9B, EFCAB11, NAGA, NUFIP1, SKP1, COX15,
STARD3NL, RELT, POLQ, H3C10, MAPRE2, BMPR2, VPS26A, NLGN3, BCL10, RAE1, CDCA7, KPNB1, HYCC1, PIGS, PPHLN1, PIK3C3, RAB30, C5orf22, BRAP, MORF4L1, MCM6, TMED7, TSPAN5, RPAP3, HROB,
ZYG11A, ALYREF, MMS22L, DUSP7, NCAPG2, COQ2, CDC40, ASCC3, HNRNPF, HENMT1, TMLHE, UBE2A, DDX6, CKAP2L, GNAI3, GMPS, GRIK4, TMEM185B, XPO7, RBBP9, ZNF649, NEK2, MFAP1, SMIM12, EIF4G2,
ZNF658, RALBP1, DLAT, RBBP7, QKI, COX10, RAPGEF6, KLF7, SCAI, PTPN9, RAD51B, BPNT2, DDIT4L, SNRPD1, CENPN, TTK, OSBPL10, CFAP97, NDC1, CDK17, RNF26, GAL3ST4, RRP15, SMYD3, OIP5,
NSMCE2, MOB1A, PGM2, RNF41, ABCC4, TGOLN2, MAP2K4, IPMK, PTGES3, RECK, ZNF184, SBF2, EIF2S1, AGK, OPA1, ARIH1, VCP, AKNAD1, ASF1B, ATP5MC3, NEDD1, HSPA14, SLBP, TRIP13, EHD3,
TP53BP2, PDCD10, MAD2L1BP, RAD54L, SMURF2, SLF1, PAQR8, DIS3, RCHY1, USF3, C21orf91, GPSM2, SYCE2, ZNF519, C4orf46, RAD21, CLDND1, UTP23, CDS2, PAPOLG, FTO, SBNO1, CEP170, HACD3, LYRM7,
IFT70B, SLC30A6, VCAN, LRRIQ3, SNX12, MB21D2, SPG21, AGGF1, DCAF7, PRPF4, SNRPB2, PKIA, NEIL3, GNB4, ASAP1, CKAP5, E2F2, MKLN1, VASH2, HAUS6, ZNF256, GPATCH11, PELO, SAP30, MAPK1IP1L,
KIF15, MTFMT, NDUFS4, ZYG11B, GEMIN5, PPP1R12A, YOD1, ACTR10, ZNF567, NIPA1, GPR107, GRPEL2, FAR2, SEPTIN7, MED19, ATAD5, PGD, SIN3A, CPSF2, CHSY1, TIPIN, NXPE3, COA7, BICD1, SLC30A9,
DDX20, MTBP, ARHGAP42, QRSL1, TAS2R20, WDR7, ADAM12, DHX36, MAIP1, ALG11, PBRM1, PCCB, RPF1, RTF1, DCUN1D5, HACL1, FANCM, MAP7D3, NANP, KBTBD8, NCBP1, ASTE1, ZNF124, PRCP, VAPB,
NAF1, GPRASP3, ZNF175, TAF7L, ZNF551, MAPDA, FDFT1, POLR1F, COG5, ELK1, KIF14, ACVR1, ZNF267, HIF1A, ARL4A, ACBD3, POC1B, CCNB2, TFDP1, SET, KIF2A, CD200R1, ESD, LMNB1, SIAH1,
UBAP1, AMD1, NBN, CFL1, NCAPH, ZNF749, BCAS2, CIAPIN1, ABHD6, DDB1, PIMREG, PUS10, RPA3, OXSR1, UEVLD, RYBP, KNL1, SUB1, WAC, OAT, NEDD8, ZNF281, CKS2, RTN4IP1, DNAJC9,
WEE1, TWSG1, PUDP, ATXN7L3B, CHURC1-FNTB, DOCK7, EIPR1, CCDC150, SNW1, USP13, ZNF260, GSDME, DOCK11, NAA15, ACTR6, GMEB1, NME7, CDC26, ZRANB3, ZC2HC1A, CDKAL1, BABAM2, CDK1, CILP2, PLGRKT,
ZDHHC3, CRNKL1, CS, KPNA4, ARK2N, DNAJC18, TERF2, LAP3, BZW1, PCNX1, SLC7A6OS, STXBP4, USP32, PHF19, LANCL1, PRKAR1A, CPAP, HDAC2, GPR156, ASPM, ITGA4, H2AZ2, MAPKAPK5, LARS2, RAB33A,
ENTPD5, PDP2, NUCKS1, KBTBD2, GDPD1, PLIN3, CPPED1, ZNHIT3, ATP2A2, CANT1, ZBTB2, URI1, CCNB1, POC1A, NDUFS2, SACK1D, ZSCAN32, MXD1, KDM1B, GNS, LRCH3, PCYOX1, ZNF280C, CHST7, TSGA13,
PI4K2A, KNSTRN, DCTN6, FBN2, APC, KLHL9, CSNK1G1, PHB2, P4HA1, ENO1, UBE2V1, KPNA6, SGO1, PEDS1-UBE2V1, PACRGL, ST20-AS1, CLNS1A, RBM12, CD83, ETV3, MFHAS1, DDN, KLHL11, ZFR, DEPDC1B,
C9orf85, RPP30, PPM1D, RAB6C, DESI2, SCAMP3, RNF24, B4GALT5, TUBA1C, PRKDC, BLZF1, SNX2, ZCCHC2, TPM3, MTX3, MARCHF5, TLK2, NUSAP1, RELL1, PNO1, NUP153, DBR1, TMTC3, KCNMB4, RHBDD1,
NUP205, ODC1, CWC27, USP22, USP46, MTRF1L, SAAL1, TXNRD1, WDR70, PANK1, CENPM, STK24, ME2, BTBD10, LCORL, GATB, ZWILCH, DNAJA1, ZNF530, PJA1, GPR137B, SH3BP1, NPC1, CLP1, STAU1,
DTL, UBE2I, EEA1, SEMA3A, TMEM69, TSG101, NUP37, GALNT5, TUBA1A, ZBTB9, NR1D2, ZNF724, DNAAF10, ZFAND6, SLC31A1, CTCF, DYRK2, SEMA7A, STMN1, SPTLC1, ZNF512, CENPI, MTMR2, C6orf120, BUB1B,
FBXO22, DENND10, POU2F1, CNOT2, ROBO1, DSE, BACH1, ELOVL6, TMEM185A, STAM, CHIC1, PRC1, RPGRIP1L, ZNF669, MAPK8, MSN, SESTD1, UBIAD1, BBS9, AAR2, ARSK, ATP5PB, RTTN, DLEU1, TMEFF1,
CALU, UBE2E1, PTPN4, WDR3, TICRR, AVL9, STAG2, UTP15, ZNF143, USP38, CEP19, CISD1, DCUN1D1, CLSPN, SLC26A2, COL24A1, ZNF107, ISCA1, SEC24B, REPS1, EFCAB5, SLC35B4, GOLGA7, CNOT1, ATP6V1H,
MAGT1, SYT11, SERBP1, MELK, C5orf15, CCP110, TMEM128, POLR2G, RRAGA, EIF5, HADHA, RAB3GAP2, ATOX1, PABIR3, ABCE1, SHISA5, OXCT1, LTAP1, PLK4, C9orf40, AIMP2, FAM220A, INKA2, POLE2, CHST6,
PSMC2, UBR7, MCM4, PANX1, EME1, TIMM10B, FOXJ3, MBD5, WDFY1, ADAMTS6, ZMAT3, AGPS, DLEU2L, TBC1D14, XRN2, MICU1, TOR1AIP1, SRPK2, RUMY1, FIBCD1, BBX, SKP2, PLAA, CCNY, GLRX3,
PARPBP, BRCA1, CNOT6, ETV3L, RAB6A, FYN, LAMTOR1, SDF2, DNAJC24, HELLS, SDHB, RBM48, ZNF45, RO60, MARCHF7, EFCAB14, RUNX2, WDR76, NHEJ1, VAMP3, LYRM4, KCNQ5, ZNF2, RHOA, DCPH1,
MIER1, BID, LRRC3, ADK, CAND1, REEP3, TIPRL, H2AC15, CAPRIN1, SLC17A5, GLCE, KLHDC10, PICALM, SAPCD2, PSMD10, LDAH, FIRRM, PJA2, TRIM14, HYLS1, LEO1, NRAS, CAMK4, KIAA1143, TDP1,
POLDIP3, CEP57L1, DEK, AQR, PDCD6IP, CERS6, SLC10A7, NXT2, CD79A, MDH1, TIGD3, HEATR5A, CDCA8, ELAVL1, DNAH10, DLD, RAB18, FBXW2, MAPK14, AKIRIN2, SAR1A, FAS, PIK3R4, ALKBH1, KPNA1,
HPS3, SDHAF3, GINS2, HSPA9, TMEM135, HIPK1, ARMC8, AKAP10, MTERF1, ZNF644, IREB2, ARL8B, OXNAD1, DERL1, ZNF501, KAT14, RIMBP3, TEX10, GLA, SLC25A44, DISC1, PAK1IP1, STAT1, TOPORS, RUMY4,
CCT7, RRM2B, RPRD1A, CYP2U1, RHEBL1, PRDM1, ZFP82, STAR, CABYR, MSANTD3-TMEFF1, UBE2Z, KIFC1, MBLAC2, CCZ1B, VIRMA, NUDT10, ALG10, MED17, FOXM1, MASTL, PTP4A2, SUSD3, DNAJB14, TBCCD1, FBXO48,
GFM2, TMOD3, YIPF5, GHITM, ZNF286A, MTTP, TOPBP1, KCTD5, TPI1, PWP1, MED27, EIF4H, ABI2, PTHLH, SLC25A33, RRM2, CENPQ, WAPL, PDCL, IFT56, JKAMP, DIP2B, AP1S2, SPAST, TM2D2,
PDE6D, ADORA2B, BRK1, RANBP9, FBXO33, PSMA6, ARL13B, FBXO30, ERCC4, SH3KBP1, ATXN10, CRISPLD1, WDR43, TMEM245, CMTM3, AKAP11, SLC25A32, CHEK1, MPHOSPH6, NCOA2, ERMP1, MGAT5, CASK, LYSMD3, USP9X,
ETF1, CDT1, CELF2, ANO6, TAFA2, CDCA3, CORO1C, PIM2, AK4, PPAT, YWHAZ, RECQL, PARS2, ZNF566, RNF38, CD109, PHLPP2, FZD7, ARL2BP, ACSL4, CSTF1, HPDL, ITGA2, PPP6C, TOMM22,
KLHL15, DCP1B, CSPG5, SUV39H1, CRYM, UTP18, SLC16A4, ZKSCAN2, CEP135, TCAIM, ERAP1, SLC10A4, TRIM23, LYPLA1, PSMD14, ACAT2, LDHB, TMEM64, THAP10, CHMP1B, TMEM248, LSM3, RPP40, MPHOSPH9, PIF1,
SKA3, AMMECR1, TOR1A, AKAP6, SERPINE2, SNRPB, TOMM34, NEDD4, ZNF207, SF3B3, SELENOI, ZNF322, MKI67, RAB5IF, HSPA4, RHOF, SNRPC, FRMD5, EIF4A1, CKLF, ROCK2, STEEP1, CRHR1, VKORC1L1, FBXO7,
RIMS3, TET1, FPGT-TNNI3K, SMAD1, SLC36A4, PDXP, CDV3, COX11, AKR1B1, BARD1, HLTF, NCAM2, ZC4H2, TRDMT1, RAB5B, ANAPC1, LRP12, TRAM2, FAM32A, CENPO, SMARCA5, GALNT1, TYMS, GLDC, PSMD5,
KIF18B, PSMA1, SEC22C, SPC24, NGDN, UVRAG, TSPYL1, WDR62, CEP55, LDHA, GNA12, USP25, SACS, ERCC6L, ERCC8, SLC25A26, TM4SF19, SCML2, RTKN2, HMSD, ATMIN, USP12, ZSWIM1, ARCN1, YWHAG,
BRCA2, TXNDC16, NEDD8-MDP1, FECH, CDK19, UBASH3B, PPP1CC, TTBK2, PRELID3B, AHSA1, CAPN14, SSH2, HEATR3, SMC6, DYNLT2B, GTF2H2, RHOG, ZFAT, SIAH2, NUP133, MTMR9, THUMPD3, PEDS1, ESPL1, WASF2,
PRELID3A, CDC7, ZNF146, CGREF1, LEF1, GLI1, CDC45, BORA, CCNA2, AFF4, RALGPS2, NUP88, TOMM70, LSM6, NUP93, L2HGDH, POLR3G, DNM3, RRP1B, OTUD6B, SUCLA2, STIL, TBPL1, OSBPL11, UBE3A,
RANBP6, ANTXR2, RALA, RAB10, HLA-G, TRIM32, ATXN1L, MFSD2A, EFNA3, TXNDC9, N4BP1, CACYBP, NCAPG, BASP1, PTAR1, TMEM168, GTPBP4, ZNF829, GDE1, TMEM237, FAT4, CCT3, PUM1, VBP1, PLEKHA8,
CORO2A, SSRP1, MGAM, PAIP2, PAX8, SPTLC2, SLC35E4, HACD4, TRABD2A, MMADHC, PNMA1, SEC61A2, DNAL1, PHACTR2, RLF, PPT1, CSDE1, INTS13, DPH6, MLLT3, ZNF792, NUDCD1, NXT1, IFT70A, PREP,
BBS10, TENT4B, SLC6A6, CDC14A, GJC1, NAE1, PRPF38A, MBIP, NUP98, RAB8A, PARP1, KIAA1328, INIP, TOP2B, RMI2, GDF11, AFG2A, HNRNPH2, NAA35, POMP, CHRAC1, CASP2, FRRS1, COPA, NLGN4X,
CYB5B, FNTB, SFT2D2, NAIP, NCAPD3, ATP6V0A2, WDR47, CCDC152, H2AC17, REST, MAP4K4, TMEM33, ZPR1, ZNF654, LYPD3, ZNF670, ZFYVE1, HDGF, ANOS1, DMAC1, YRDC, ADH5, PIGN, PPFIA4, RFWD3,
HSD17B6, ARMC1, HIVEP1, ZNF776, FAF2, TAF1A, SSPN, MTMR6, UCHL5, ZFP64, ITGB3BP, TRIM59, GET1, TBL1XR1, CNEP1R1, ERI1, DPY19L4, PRKCI, PARP11, FANCI, RNF34, MARS2, SOWAHC, ORC1, TMEM154,
NUF2, PIGW, BRD7, DNM1L, DHX8, MBOAT2, RBM43, ATP8A2, ITPRIP, ZNF845, MIS18A, GGH, PSMB5, GRAMD2A, SSB, SKIL, ARL5B, ZNF616, DAD1, LRRC42, CCDC15, NDUFAF4, CABLES2, H2BC7, ADAM19,
PRIM1, HSPA8, TSEN15, YARS2, WDPCP, GPATCH2L, GINS1, CCNE1, UBE2C, HMGA1, NEFH, DARS2, TGFBR1, TAF7, POGLUT2, RBL1, POLR2B, HSF2BP, CSNK1A1, WDR36, RIC1, MEIOC, E2F7, CSRP2, NIF3L1,
LLPH, SDHA, BRIP1, ADIPOR2, GP5, SLC38A1, STYX, NAP1L1, ANKRD50, ING2, MALSU1, PNP, PIP4K2C, TAOK1
